Organism: Homo sapiens
Source: miEAA, miRTarBase mature

microRNAs (2):
- hsa-miR-1-3p
- hsa-miR-335-5p

microRNA set: TRPM4
